microRNA set: positive regulation of RNA splicing (GO:0033120)
Species: Mus musculus
Database: miEAA, GO Annotations indirect mature

microRNAs (29):
- mmu-miR-103-3p
- mmu-miR-1197-3p
- mmu-miR-15a-5p
- mmu-miR-181a-5p
- mmu-miR-190a-5p
- mmu-miR-199b-3p
- mmu-miR-208a-5p
- mmu-miR-24-3p
- mmu-miR-26a-5p
- mmu-miR-28a-5p
- mmu-miR-297a-5p
- mmu-miR-3095-5p
- mmu-miR-329-3p
- mmu-miR-340-5p
- mmu-miR-362-3p
- mmu-miR-362-5p
- mmu-miR-381-3p
- mmu-miR-425-5p
- mmu-miR-466f-3p
- mmu-miR-466i-3p
- mmu-miR-466l-3p
- mmu-miR-466m-3p
- mmu-miR-466o-3p
- mmu-miR-505-3p
- mmu-miR-539-3p
- mmu-miR-541-5p
- mmu-miR-669f-3p
- mmu-miR-7b-5p
- mmu-miR-873a-5p
